Organism: Homo sapiens
Source: Enrichr library GeneSigDB
Set type: gene signatures transcribed from tables of published papers
Resource: https://pubmed.ncbi.nlm.nih.gov/22110038/

Genes (34):
ANXA4, CALD1, CALX_RAT, CASP3, CAST, CD48, CDKN2B, CXCL10, DUSP1, DUSP6, EDN1, F3, FN1, IRF7, ITPKB, LDHB, LIMS1, LOC365694, MYO1B, OAS1A, PHGDH, PLS3, POSTN, PRB1, PRMT1,
RB1, RGD620382, ROCK1, RSAD2, RT1-S3, SLC16A1, TPM1_V9, UGT1A5, VLDLR

Gene list: 12384550-Table3
Study: PMID:12384550
